# Adenine phosphoribosyltransferase deficiency

Organism: Homo sapiens
Source: Enrichr library Rare Diseases AutoRIF ARCHS4 Predictions
Set type: genes associated with a disease
Resource: https://amp.pharm.mssm.edu/geneshot/

Genes (200):
EHBP1L1, LDHD, FABP3, CSN3, ANXA6, ABHD17A, TOLLIP, FLOT1, SH3BP5L, TNK2, AKT1S1, TRIM8, SUN2, TGFB1, ZDHHC5, SCYL1, MINK1, CLTB, ACADVL, CPTP, MVP, OAZ1, PACS1, TUBA4A, UPF1,
MPRIP, FASTK, SLC4A2, ANAPC2, FAM120A, CRAT, KIF1C, MAFK, TMEM259, CSN1S2AP, TMEM129, NCOR2, WBP2, SLC22A12, CAPN1, TOM1L2, SPRYD3, SBNO2, CTDSP1, CSN1S1, PPP1R12C, RAB5C, APH1A, GIT1, KIAA2013,
GNAI2, STUB1, WDR81, DPP7, SIRPA, ANXA11, GAS2L1, SZRD1, LALBA, TLN1, SLC10A3, PCBP1, AQP2, KCNJ1, FBXW5, ITPK1, ATP2A2, TPCN1, MAPKAPK2, GNB2, CLCNKA, INTS1, CHMP4B, OGFR, SYNM,
DNM2, DNAJC5, TMEM127, EFHD2, PACSIN3, PIP5K1C, CSN2, PLEKHM2, MIB2, NDRG2, SLC27A4, PRKACA, DGKZ, NELFB, SCAF1, BSG, FBRS, DNASE1L1, ZYX, SYNPO, LRP10, PINK1, GIPC1, LY6E, ARAF,
LASP1, CDH16, CAPNS1, REXO1, FLII, PPP1R9B, KLF16, TLE5, EGF, SLC12A1, ACTN4, CHRDL2, CSRP1, SLC25A23, MGAT1, DNAJB2, STK40, PNPLA6, SDF4, MEF2D, CHPF2, TNFRSF1A, SHISA4, TAGLN2, PXN,
RNH1, ESRRA, SNTA1, TAOK2, ZNF865, CYS1, MAF1, PPP6R1, ACO2, CD81, SART1, OGDH, STXBP2, RPS6KA4, CLUH, CIC, BIN1, ARL6IP4, SBF1, EML3, RNF167, SLC34A1, NFIC, HLA-A, CTDNEP1,
NRGN, WDR1, TSC22D4, FKBP8, WDTC1, MFN2, GSK3A, NHERF2, RAB5B, TGOLN2, TMEM250, AKT1, USF2, BTN1A1, NACC2, NUCB1, ZER1, TMBIM1, LYNX1, FXYD1, SLC38A10, GRINA, AGPAT3, ATXN7L3, VPS51,
CLPTM1, TWF2, NEURL4, RUSF1, RXRA, MGAT4B, CLCNKB, BTBD2, RAB35, NFE2L1, PADI2, DVL1, TFE3, RAB1B, ABR, CENPB, SLC22A6, GRK2, NAPA, CAPZB, MYO18A, CAMTA2, ZBTB47, PTPA, RER1
